# male gamete generation

Organism: Canis lupus familiaris
Source: Gene Ontology annotations
Aspect: biological process
Evidence codes: IEA electronic annotation

Generation of the male gamete; specialised haploid cells produced by meiosis and along with a female gamete takes part in sexual reproduction.

Genes annotated directly (1):
- HROB (homologous recombination factor with OB-fold): involved in, IEA

Further genes annotated to more specific terms (246):
RPL10L, VPS54, TMEM203, ZCWPW1, NECTIN2, ELSPBP1, IFT25, MEIOC, SPAG17, CEP131, BAG6, MEI4, SLC19A2, IFTAP, SEPTIN12, RGS2, ADGRG2, DRC7, A0A8I3Q1L2, BBOF1, IFT81, YY1, CCER1, HOATZ, LOC106558419,
TNP1, LRRC8A, LOC119863904, LOC119881789, PVR, TPGS1, KATNAL1, TSSK3, A0A8I3SB09, ACTL7A, CFAP157, TCFL5, TUBA8, IFT27, MEIOB, PRM2, IHO1, CATSPERB, CFTR, SPEF2, CFAP61, PLD6, XRN2, SLC9A8, RFX2,
C14orf39, DNAH1, CFAP65, RACGAP1, PAFAH1B3, MOV10L1, SPPL2C, TEX11, SPAG6, PRKACA, TSSK6, NPR2, SPATC1L, SOHLH2, NLRP14, LOC486445, SOX9, TEX15, M1AP, CNBD2, TTC12, LOC119873878, TDRD6, CFAP47, AKAP4,
ZPBP, TTC21A, FNDC3A, BTBD18, SOX30, DMC1, CFAP97D1, TTLL3, MEIOSIN, CCDC136, A0A8I3PT12, CFAP20, CEP57, CCDC62, CRTAP, MEA1, TMPRSS12, RSBN1, A0A8I3NCN0, AGFG2, TCAIM, CABS1, PYGO2, CFAP206, TUBG1,
SPATA46, TSSK1, PLN, PDCL2, TDRP, TMEM119, CFAP91, MEIKIN, GARIN1A, TTLL5, MAEL, SASS6, FIGNL1, SOHLH1, KRT9, AR, ALKBH5, CATSPERZ, CFAP97, BRDT, CFAP43, CATSPERE, EFCAB9, CHN2, PIWIL2,
SYCP2, GJA1, FNDC8, DNAH7, HSPA2, DNMT3L, CABYR, CDYL, HSF5, ING2, SUN5, ROPN1, LOC111097660, MYCBPAP, ZNF628, SPATA20, CHD5, TXNDC8, FKBP6, MEIG1, LOC486307, DHX36, TDRD5, ZMYND12, JAG2,
CUL4A, CLOCK, LGR4, IQCN, SPMIP7, TSSK2, RHBDD1, HERC4, KCTD19, DNAH3, ARMC12, GK2, METTL14, RSPH1, TBC1D21, SYCE3, TEX14, SPMAP2, ACRBP, CATSPER1, TDRD9, ARMC2, LOC100684931, CATSPER4, FOXA3,
PCSK4, ZNF541, STK33, TTLL8, RBM46, PIWIL1, PMFBP1, ABHD2, SHCBP1L, IQCF1, NME5, YIF1B, C3orf62, LOC119878901, TNP2, DAZAP1, TDRD7, DRC9, A0A8I3NQQ8, PIWIL4, SPATA6, CCDC146, LOC102152531, SPATA6L, STRA8,
A0A8I3RSS6, CCDC28A, CCDC181, CFAP54, DNAH12, AGFG1, FOXJ2, ACTL9, CCR6, DZIP1, SPEM1, HORMAD1, ARRDC5, CATSPER3, ASZ1, DPY19L2, FBXO47, SEC23IP, CCDC42, CATSPER2, TRIP13, ZDHHC5, LOC119870509, SPACA1, PAFAH1B2,
IFT20, PNLDC1, DDX25, GALNTL5, LRGUK, TDRD1, TSSK4, MNS1, LRRC46, SPATA16, CFAP44, ZPBP2, PYGO1, KIT, SPATA25, SLC25A31, NICOL1, HERPUD2, TDRKH, TMEM232, FOXJ3

Identifier: GO:0048232
Parent terms: is a gamete generation
Child terms with annotated genes: male meiotic nuclear division (27); spermatogenesis (235)
